Organism: Homo sapiens
Source: DisGeNET, all sources
Class: Congenital Abnormality

Score 0.1 to 0.3 (53):
YAP1, ACTB, AKT1, BMP4, CHN1, FGF3, PAX2, PAX6, PTEN, RBP4, SALL1, SHH, NAA10, CASK, PIGL, GDF3, SEMA3E, KIAA0586, ZEB2, WASHC5, MAFB, PUF60, RAB3GAP1, RAB18, ZNF423,
RPGRIP1L, RAB3GAP2, C2CD3, CCDC22, TBX22, TMEM216, DACT1, TMEM138, AHI1, BCOR, MKS1, CHD7, HHAT, INPP5E, SALL4, CC2D2A, PORCN, TMEM237, TMEM231, CEP290, COL25A1, TMEM67, CEP41, C12orf57, TBC1D20,
B3GLCT, CLDN19, CEP120

Score below 0.1, mostly text-mined (4):
RARA, SOX2, SPINT2, KDM2B

Disease: Fundus coloboma
UMLS: C0240896
